# radical

Organism: Homo sapiens
Source: Harmonizome dataset GeneRIF Biological Term Annotations
Set type: biological term
Association: gene-biological term associations from literature-supported statements describing functions of genes
Measurement: association by literature curation

Genes (157):
PITX2, EPCAM, SYK, VEGFA, KLK2, CCL21, NFKB1, CCR7, TMPRSS2, CYBB, NOS3, KCNMA1, HK2, TNF, VEGFD, ERG, AKT1, IL1B, KLK11, FLT1, CYBA, MAPK8, TP53, MIR210, STARD4,
EGR1, GZMB, MIR215, MAGEC2, CAV1, PALS1, CRISP3, ADAM12, IL10, ISCU, EDN1, BCAR1, ALDH3A1, BSG, PSCA, ALB, IGF2, APOH, NFE2L2, RABGEF1, RELA, SOD1, S100P, HGF, KPNA2,
PCDH10, TLR4, CAD, PTP4A3, KLK6, SEMG2, CDKN1A, S100A9, HIF1A, MAOA, ERBB2, IGF1, RASSF1, ITGB1, PI16, PLAU, RIPK1, PCA3, NTRK1, RHOC, CA9, NOS2, TNFRSF11B, AMACR, UMPS,
IL1A, TRIM29, TPSAB1, G6PD, CAT, PIM1, SRD5A1, MAPK14, TF, MAP2K4, KLK13, ADAM9, RSAD2, SOD2, FGFR3, BRCA2, REG4, MYOD1, MIR141, KLK3, LGMN, SKP2, UBE2C, BCL2, HSPD1,
DDC, INS, CACNA1H, XDH, VDR, APP, CRY1, MSMB, AGR2, AMBP, UMOD, HTT, EIF5A2, MMP9, BIRC5, HSPB2, FGF9, WFDC2, ENG, MME, CYCS, PON1, SEMG1, NOX1, S100A8,
CYP2D6, CDK5RAP1, CBS, PLAUR, RUNX1, MAPK1, NEWENTRY, GJA1, MTOR, CLU, MB, MIR21, ERCC2, PTGS1, MUC1, EGFR, APC, CXCL8, RNASEL, CCND1, PTGS2, PF4, HMOX1, EPO, FOLH1,
ICAM1, PPARG, BRCA1, SRD5A2, RPE65, CD44, TYMS
